Organism: Mus musculus
Source: Gene Ontology annotations
Aspect: biological process
Evidence codes: IBA biological aspect of ancestor; IDA direct assay; IEA electronic annotation; IGI genetic interaction; IMP mutant phenotype; ISA sequence alignment; ISO sequence orthology; ISS sequence or structural similarity

Genes annotated directly (35):
- Adam10 (a disintegrin and metallopeptidase domain 10): involved in, ISS; IEA; ISO
- Cbll1 (Cbl proto-oncogene like 1): acts upstream of or within, IDA PMID:11836526
- Cfl1 (cofilin 1, non-muscle): involved in, ISO; IEA
- Dab1 (disabled 1): acts upstream of or within, IMP (negatively regulates cell adhesion) PMID:15091337
- Dact2 (dishevelled-binding antagonist of beta-catenin 2): involved in, IMP PMID:18716284
- Dscam: involved in, IMP PMID:19945391
- Dscaml1: involved in, IMP PMID:19945391
- Dusp22 (dual specificity phosphatase 22): involved in, IEA
- Epha5 (Eph receptor A5): acts upstream of or within, ISO PMID:23242526
- Hrg (histidine-rich glycoprotein): involved in, ISS; ISO
- Jam2 (junction adhesion molecule 2): acts upstream of or within, IGI with Jam3 PMID:16093349; IGI with Itgam PMID:16093349; IGI with Itgb2 PMID:16093349
- Kng1 (kininogen 1): involved in, IBA; IEA; ISO
- Lamb1 (laminin B1): involved in, IDA PMID:7639691
- Mdk (midkine): involved in, IDA PMID:10978312
- Mmp2 (matrix metallopeptidase 2): involved in, ISO; IEA
- Myo1f (myosin IF): acts upstream of or within, IMP PMID:17023661
- Nat8 (N-acetyltransferase 8 (GCN5-related)): acts upstream of or within, ISA PMID:11397015
- Nat8f1 (N-acetyltransferase 8 (GCN5-related) family member 1): acts upstream of or within, ISA PMID:11397015
- Nat8f2 (N-acetyltransferase 8 (GCN5-related) family member 2): acts upstream of or within, ISA PMID:11397015
- Nat8f3 (N-acetyltransferase 8 (GCN5-related) family member 3): acts upstream of or within, ISA PMID:11397015
- Nat8f5 (N-acetyltransferase 8 (GCN5-related) family member 5): acts upstream of or within, ISA PMID:11397015
- Pik3r1 (phosphoinositide-3-kinase regulatory subunit 1): acts upstream of or within, IDA PMID:25217619 | involved in, IEA
- Plxnb1 (plexin B1): involved in, ISS; IBA; IEA; ISO
- Plxnb2 (plexin B2): involved in, IBA
- Plxnb3 (plexin B3): involved in, ISS; IBA; IEA; ISO
- Plxnc1 (plexin C1): involved in, IBA
- Plxnd1 (plexin D1): involved in, IBA
- Podxl (podocalyxin-like): involved in, ISS; ISO
- Ripor2 (RHO family interacting cell polarization regulator 2): involved in, IMP PMID:25588844; ISS; ISO
- Sema4d (sema domain, immunoglobulin domain (Ig), transmembrane domain (TM) and short cytoplasmic domain, (semaphorin) 4D): involved in, ISS; IEA; ISO
- Sema5a (sema domain, seven thrombospondin repeats (type 1 and type 1-like), transmembrane domain (TM) and short cytoplasmic domain, (semaphorin) 5A): involved in, IDA PMID:15218527
- Spaca7 (sperm acrosome associated 7): acts upstream of or within, IMP (negatively regulates cell adhesion) PMID:24307706
- Spn (sialophorin): acts upstream of or within, IMP PMID:11828253; IDA PMID:11937524; IMP PMID:7566153
- Srcin1 (SRC kinase signaling inhibitor 1): acts upstream of or within, IDA PMID:14657239
- Tnr (tenascin R): involved in, ISO; IEA

Genes annotated directly: involved in, ISO (8):
Mia3, Defb21, Acp5, Pde3b, Hspg2, Tnc, Ager, Cldn7

Genes annotated directly: involved in, IEA; ISO (12):
Rnd1, Epha4, Lpxn, Ephb2, Acvrl1, Angpt1, Fbln1, Erbb3, Kng2, Dusp1, Rasa1, Cdh13

Further genes annotated to more specific terms (275):
Cdsn Prkcd Sftpd Csk Tmem131l Havcr2 Ajap1 Atp5f1b Prdx2 Ap1ar Ubash3b Cd74 Myadm Lag3 Cyp1b1 Foxj1 Sell Runx1 Vegfa Usp5 Tnfsf18 Pla2g2f Ptk2 Scgb1a1 Serpine2
Smad7 Fgl2 Cask Il4i1 Gnrh1 Col1a1 Tnfrsf21 Tigit Mettl3 Coro2b Zc3h12d Cblb Epha2 Slfn1 Il10 Spint2 Rag2 Ythdf2 Snai2 Rab40c Scrib Socs6 Klf4 Kank1 Hlx
Ppara Il4ra Pde5a Ufl1 Wnt1 Sh2b3 Il1rn Ccl21b Rnf7 Tmx1 Zc3h12a Postn Apod Lgals1 Fzd7 Cd300a Il2ra Rc3h1 Cd24a Jam3 Nfkbid Jag1 Klhl22 Tacstd2 Skint2
Clec4g Ptpn1 Rnf7l Trpv4 Plet1 Spock1 Zc3h8 Ceacam1 Gtpbp4 Hfe Alox12 Ptpn6 Akt1 Nrarp Cdh1 Tbcd Angpt2 Dapl1 Notch4 Gimap3 Cd276 Itch Cbfb Runx3 Zfp35
Lax1 Rgcc Tnfsf4 Abl1 Ppm1f Fzd4 Adam8 Nexmif Glmn Gimap5 Dmtn Pla2g2d Map2k1 Bcar1 Foxp3 Lrrc32 Thbs1 Ptpn2 Muc1 Rcc2 Wnk1 Ccl21a Cd69 Clasp2 Src
Cdkn2a Gpnmb Pag1 Mmp12 Notch1 Gcnt2 Sema3e Jak3 Bmp4 Hoxa7 Pla2g5 Nf1 Meltf Casp3 Pf4 Adam15 Irf1 Ywhag Cbl Zfp608 Dlg5 Tarm1 Mmp14 Serpine1 Ccl28
Mbp Cebpb Ccm2l Cd80 Mad2l2 Prnp Il4 Dlc1 Acer2 Pten Efna5 Btla Gstp1 Lrp1 Map2k5 Adamts18 Specc1l Muc4 Itgb1bp1 Ascl2 Mad1l1 Cul5 Lgals3 Tbx21 Ptpn22
Mapk3 Gdpd2 Ifnb1 Tnfaip8l2 Rc3h2 Vtcn1 Actn4 Gli3 Cxcl12 Zfp703 Muc21 Abl2 Hspb1 Prkg1 Bcl6 Efna1 Crtam Hmgb1 H2-Aa Arg1 Il2 Nf2 Spi1 Dtx1 Ptpn11
Socs5 Tgfb1 Ihh Laptm5 Anxa1 Arhgap6 Il20rb Arg2 Adtrp Btn2a2 Swap70 Cd44 Ctla4 Mapk7 Pdcd1 Enpp2 Myoc Vsig4 Loxl3 Xcl1 Zbtb7b Fbxo38 Prkar1a Lgals9 B4galnt2
Epb41l5 Phldb2 Ptprz1 Fam107a Ctsg Adora2a Ccl25 Spry4 Sdc4 Ptprc Shh Ass1 Sema6a Capn2 Cd86 Abca12 Tnfrsf14 Fgl1 Ildr2 Slc4a2 Dlg1 Ido1 Plg Jak2 Marchf7
Bmp2 Stat5a Socs1 Fyn Bmp6 Akna Rhoa C1qtnf1 Pdcd1lg2 Dusp3 Peli1 Tnfaip3 Pawr Coro1c Erbb2 Ndfip1 Cd9 Adipoq Vsir Epcam Apoa1 Men1 Cd274 Prkaa1 Twsg1

GO term: negative regulation of cell adhesion
Any process that stops, prevents, or reduces the frequency, rate or extent of cell adhesion.
Identifier: GO:0007162
Synonyms: down regulation of cell adhesion; down-regulation of cell adhesion; downregulation of cell adhesion
Parent terms: is a regulation of cell adhesion; is a negative regulation of cellular process
Regulates: negatively regulates cell adhesion
Child terms with annotated genes: negative regulation of cell adhesion involved in substrate-bound cell migration (4); negative regulation of cell-substrate adhesion (69); negative regulation of cell-cell adhesion (219); negative regulation of cell adhesion mediated by integrin (14); negative regulation of cell adhesion involved in sprouting angiogenesis (1)
